Organism: Bos taurus
Source: Gene Ontology annotations
Aspect: molecular function
Evidence codes: IEA electronic annotation

Genes annotated directly (2):
- PECR: enables, IEA
- TECR (trans-2,3-enoyl-CoA reductase): enables, IEA

GO term: trans-2-enoyl-CoA reductase (NADPH) activity
Catalysis of the reaction: acyl-CoA + NADP+ = trans-2,3-dehydroacyl-CoA + NADPH + H+.
Identifier: GO:0019166
Parent terms: is a oxidoreductase activity, acting on the CH-CH group of donors, NAD or NADP as acceptor
